condensed chromosome, centromeric region
Homo sapiens, Harmonizome dataset COMPARTMENTS Curated Protein Localization Evidence Scores

The region of a condensed chromosome that includes the centromere and associated proteins, including the kinetochore. In monocentric chromosomes, this region corresponds to a single area of the chromosome, whereas in holocentric chromosomes, it is evenly distributed along the chromosome. (Gene Ontology, GO_0000779)

Set type: cellular component
Association: protein-cellular component associations by integrating evidence from manual literature curation
Measurement: association by literature curation

Genes (75):
NUP37, PLK1, KIF2C, ITGB3BP, SPAG5, CENPT, CENPU, CENPV, CENPW, CENPE, CENPF, CENPH, CENPK, CENPM, CENPN, CENPO, MAD1L1, SGO1, BUB1B, NDC80, HJURP, SPC24, SPC25, PPP1CC, CENPA,
CENPC, CENPS, NTRK1, STRA13, ZNF207, CHAMP1, BIRC5, PMF1, KNSTRN, TPR, KNL1, SKA2, TP53BP1, DSN1, ZW10, AHCTF1, BUB1, PINX1, MAD2L1P1, MAD2L1, KNTC1, DYNLT3, NDE1, SPDL1, NSL1,
SEH1L, CSNK1A1, CLASP2, NDEL1, MIS12, ERCC6L, NUP133, NUF2, INCENP, NUP107, NUP43, ZWINT, AURKB, NUP85, SKA1, SKA3, CBX3, CCNB1, ORC2, KMT5C, CEBPB, KMT5B, REC8, SS18L1, CREBBP
